Protein phosphatase 4 regulatory subunits (PPP4R)
Homo sapiens, HGNC gene groups

PPP4R subunits direct the substrate specificity of the protein phosphatase 4 catalytic (PPP4C) subunit.

Identifier: HGNC group 698

Members (3):
- PPP4R4 (protein phosphatase 4 regulatory subunit 4)
- PPP4R1 (protein phosphatase 4 regulatory subunit 1)
- PPP4R2 (protein phosphatase 4 regulatory subunit 2)
